Organism: Rattus norvegicus
Source: Enrichr library MoTrPAC 2023
Set type: genes responding to endurance training in rat tissues
Resource: https://motrpac-data.org/

Up-regulated or higher (10):
Brms1, Ldlr, Limd2, Map2k3, Pnpla2, Ppl, RF00017, Robo3, Rsph4a, Srm

Down-regulated or lower (28):
Gnb3 Sag Rap2a Cngb3 Alox15 Aipl1 Tgfbr1 Gch1 Isl2 Cep170 Crb1 Trpm1 AC129815.1 Gngt1 Lrit1 Tph1 Impg1 Cabp5 Krt19 Miox AABR07064503.1 Idi2l2 Gnat2 Neurod4 Mpp4
Crx Ltb Asmt

Gene set: T52-Hippocampus Male 8W
